microRNA set: WP317 Glycogen Metabolism
Species: Mus musculus
Database: miEAA, miRWalk Pathways mature

microRNAs (17):
- mmu-miR-324-3p
- mmu-miR-17-5p
- mmu-miR-19b-3p
- mmu-miR-30e-5p
- mmu-miR-758-3p
- mmu-miR-9-5p
- mmu-miR-181a-5p
- mmu-miR-34b-5p
- mmu-miR-223-3p
- mmu-miR-136-5p
- mmu-miR-1a-3p
- mmu-miR-301b-3p
- mmu-miR-190a-5p
- mmu-miR-149-5p
- mmu-miR-425-5p
- mmu-miR-122-5p
- mmu-miR-31-5p
